Organism: Homo sapiens
Source: ChEA3 tissue library, circulatory
Content: genes co-expressed with the factor in samples of this tissue

Co-expressed genes (300):
NDUFB4P11 VMO1 DNAI7 TNNI2 TM4SF19-DYNLT2B AURKC IGHVII-74-1 TRIM80P OR2AT1P KCNE2 ACOT4 CHCHD6 EGR4 SLC27A2 RPS7P3 PYDC1 AC009502.1 AL139333.1 TM4SF19 CAGE1 B3GNTL1P1 LLPAC-136A2.1 RP11-119J18.1 CTD-2207L17.1 SEC63P2
RP11-767C6.1 TRAV4 RP11-91J3.1 CTD-2396E7.7 CTD-2552B11.3 MTND1P5 POLR3GP2 RP11-361M10.4 RPRM IBSP NCR3 IL20 RPL23AP93 RP3-365I19.2 RP1-96H9.5 CTBP2P1 IGHV1OR15-1 RP11-294C11.4 RP11-139K1.2 SPHAR FAM170B AC103563.2 RP11-689E3.2 RP11-134L4.2 TRAJ34
CTB-161J7.1 NDUFAF4P1 ELL2P2 RP11-115N12.1 ZSWIM2 DLGAP2 IZUMO3 POM121L3P HMGB3P7 PRELID2P1 DLEU7 RP11-804M7.2 RP1-90J20.10 RPL7P53 RP11-32B5.1 AC008984.6 OR13D1 TNF MTND6P11 RP11-23B5.2 RP4-810F7.1 LL22NC03-24A12.9 RP11-38C17.1 OR6C75 RP11-366I13.3
RP11-293F5.8 UPK3A TOMM20P2 NF1P2 CTD-3148I10.9 RP4-591B8.2 TRBV20-1 RP11-456P18.2 RPL7P51 AMD1P3 EIF4A3P1 RP11-290L1.7 RP11-479A21.1 RP11-506B6.5 RP11-696F10.1 TUBBP11 USP9YP34 OR7E10P IGLV2-28 IGFLR1 NHLH2 ANKRD20A17P LGALS13 RAB39B MUC12
FXYD4 RPLP1P11 RNASE3 PLEKHA3P1 EFHC2 UBE2V1P8 WI2-2334D6.1 BOLA3P3 AC008850.3 RAET1M XXBAC-BPG34I8.3 MROH6 CNMD USF1P1 CHIT1 RPS2P1 NDUFA5P5 FAM133A OR7E158P CHCHD2P4 ATP5MGP5 SPAG6 RPS15AP6 AMD1P2 MUCL1
CLLU1-AS1 AC005363.9 DHDH CNTN6 ZP3 RP11-30B1.1 CTD-3051L14.14 RP6-43L17.1 LIPT2 TRDC INSM1 RP11-848D3.4 TRAPPC2P2 OCSTAMP SHANK2 MYRFL TMEM81 RP11-221H10.1 FTLP19 CD300LB ATP2B2 OR7E41P BP-2189O9.2 RBMX2P3 ELOCP21
RP11-136H13.2 RP3-486I3.4 RP11-925D8.3 CCNHP1 DLX1 KIR3DL2 UBE3AP2 KRTAP3-2 RP4-758J24.4 IL26 LSM3P5 AP000580.1 RP11-794C22.2 CTD-2410N18.5 RP11-274M17.2 ACSM5 RP11-1079J22.1 DCLK3 C11orf98P1 TCP10L3 C3orf80 DNAJC19P9 RP4-595K12.2 FAM177A1P1 AC109638.1
HEY1 IGHV3-35 EIF4A3 EMBP1 RP11-1029F8.1 NF1P12 CD83 AC017104.4 CFAP144P2 RP11-422P24.9 AC110620.1 DAZL FSTL4 KLF10 ZNF101P1 RP1-152L7.9 RP11-353N4.5 SNX10 RP11-74C1.2 ABHD3 RP11-848P1.7 TMEM26 RP11-440D17.6 RBBP8 AC006978.6
C3P1 RP11-251G23.2 HHLA2 SPINK6 CTD-2262B20.1 RP11-561B11.1 CA2 SDHAF3 MTND5P9 RP11-159H10.1 ARC SULT1C3 SEC63P1 ISCA1P1 MRPL36 GUCY2D ZNHIT1P1 HEXIM1 ID1 ELOVL7 RP11-496I2.4 ASTL RP11-267M23.7 SLC25A33 CRYBB1
CDIPTOSP GUCY1B2 UTS2 NDUFAF6 SERTAD1 GCNA HES1 CAMTA1 HSPA1A EAF2 PDE6G TAF4B BHLHE40 IL12A S100A3 TENT4A MPC2 RBP5 CD80 SHLD1 HIGD1B KRT18P5 RP11-175E9.2 SIGLEC5 SPP1
NXT1 CDS1 TRAV20 CHCHD2P6 GADD45B RP11-686D22.10 CEP19 KRT16 PFN1P4 NFKBIA FTOP1 SRSF10P1 DBNDD2 RP11-294J22.5 UNCX ENTHD1 TRAV6 FDX1P1 SMKR1 RP11-136B18.1 CD300LF KRT17 RP11-361A23.2 RIPK4 OSCAR
REXO1L6P RP11-368J21.3 RP3-369A17.2 CTA-714B7.4 DLX2 MTCP1 CD5L PCOTH RP1-13D10.3 MATN4 ALKAL2 HSPA6 TXN MMP12 DNAJB1 BIN2P1 PTS FAIM HMGB3P26 HSPE1P4 MT1F GLA HSPE1P3 RPL12P5 AC010184.1

Transcription factor: IRX2 (iroquois homeobox 2)
